Organism: Caenorhabditis elegans
Source: WormEnrichr library GO Biological Process GeneRIF
Set type: genes linked to the term through PubMed papers that mention both

Genes (15):
bre-5 daf-16 egl-5 elt-6 fat-1 jnk-1 lgl-1 lin-1 lin-26 lin-28 lin-39 skn-1 sop-2 ubc-18 wwp-1

Gene list: positive regulation of DNA biosynthetic process (GO:2000573)
